Set: HLA-C
Species: Homo sapiens
Database: Harmonizome dataset MSigDB Cancer Gene Co-expression Modules
Description: major histocompatibility complex, class I, C. HLA-C belongs to the HLA class I heavy chain paralogues. This class I molecule is a heterodimer consisting of a heavy chain and a light chain (beta-2 microglobulin). The heavy chain is anchored in the membrane. Class I molecules play a central role in the immune system by presenting peptides derived from endoplasmic reticulum lumen. They are expressed in nearly all cells. The heavy chain is approximately 45 kDa and its gene contains 8 exons. Exon one encodes the leader peptide, exons 2 and 3 encode the alpha1 and alpha2 domain, which both bind the peptide, exon 4 encodes the alpha3 domain, exon 5 encodes the transmembrane region, and exons 6 and 7 encode the cytoplasmic tail. Polymorphisms within exon 2 and exon 3 are responsible for the peptide binding specificity of each class one molecule. Typing for these polymorphisms is routinely done for bone marrow and kidney transplantation. Over one hundred HLA-C alleles have been described [provided by RefSeq, Jul 2008] (NCBI Entrez Gene Database, 3107)
Link: http://www.broadinstitute.org/gsea/msigdb/cards/GNF2_HLA-C
Set type: co-expressed gene
Association: gene-gene associations by co-expression of genes across collections of microarray samples
Measurement: gene expression by microarray or RNA-seq

Genes (47):
- ARF6 (ARF GTPase 6)
- ARHGAP45 (Rho GTPase activating protein 45)
- ARHGDIB (Rho GDP dissociation inhibitor beta)
- B2M (beta-2-microglobulin)
- CD48 (CD48 molecule)
- CD53 (CD53 molecule)
- CORO1A (coronin 1A)
- CORO7 (coronin 7)
- CYBA (cytochrome b-245 alpha chain)
- CYBC1 (cytochrome b-245 chaperone 1)
- CYTIP (cytohesin 1 interacting protein)
- ELF4 (E74 like ETS transcription factor 4)
- FXYD5 (FXYD domain containing ion transport regulator 5)
- GPSM3 (G protein signaling modulator 3)
- GRK6 (G protein-coupled receptor kinase 6)
- HCLS1 (hematopoietic cell-specific Lyn substrate 1)
- HLA-A (major histocompatibility complex, class I, A)
- HLA-B (major histocompatibility complex, class I, B)
- HLA-C (major histocompatibility complex, class I, C)
- HLA-E (major histocompatibility complex, class I, E)
- HLA-F (major histocompatibility complex, class I, F)
- HLA-G (major histocompatibility complex, class I, G)
- INPP5D (inositol polyphosphate-5-phosphatase D)
- IRF1 (interferon regulatory factor 1)
- LAPTM5 (lysosomal protein transmembrane 5)
- LRCH4 (leucine rich repeats and calponin homology domain containing 4)
- MAX (MYC associated transcriptional regulator X)
- PHF11 (PHD finger protein 11)
- PNRC1 (proline rich nuclear receptor coactivator 1)
- PRR13 (proline rich 13)
- PSD4 (pleckstrin and Sec7 domain containing 4)
- PSMB10 (proteasome 20S subunit beta 10)
- PTPN6 (protein tyrosine phosphatase non-receptor type 6)
- PTPRC (protein tyrosine phosphatase receptor type C)
- RAC2 (Rac family small GTPase 2)
- RIN3 (Ras and Rab interactor 3)
- SASH3 (SAM and SH3 domain containing 3)
- SERP1 (stress associated endoplasmic reticulum protein 1)
- SIPA1 (signal-induced proliferation-associated 1)
- STAT6 (signal transducer and activator of transcription 6)
- SUSD6 (sushi domain containing 6)
- TAP1 (transporter 1, ATP binding cassette subfamily B member)
- TAPBP (TAP binding protein)
- TRIM22 (tripartite motif containing 22)
- TSC22D3 (TSC22 domain family member 3)
- VAV1 (vav guanine nucleotide exchange factor 1)
- WAS (WASP actin nucleation promoting factor)
